# PMC6156288-JCMM-22-4963.nxml--mRNA Down

Organism: Homo sapiens
Source: Enrichr library Rummagene signatures
Set type: gene sets mined from supplementary tables of open-access papers
Resource: https://rummagene.com/

Labelled down (30):
C1QL3, CARTPT, CCBE1, CNGB1, DDN, DRD5, GJB6, GPR52, GPR6, GRIN1, GSG1L2, HIPK4, KCNG3, KLK7, MC4R, NEFM, NPBWR1, NWD2, OPRM1, PNMA5, RYR2, SLC22A10, SLC22A25, SLC22A8, SLC22A9,
SYT10, TESPA1, TMEM132D, TRHDE, WIF1

Study: PMC6156288
